microRNA set: negative regulation of glucosylceramide biosynthetic process (GO:0046318)
Species: Homo sapiens
Database: miEAA, GO Annotations indirect mature

microRNAs (60):
hsa-miR-1-5p, hsa-miR-101-3p, hsa-miR-128-3p, hsa-miR-1298-5p, hsa-miR-1305, hsa-miR-130a-3p, hsa-miR-130b-3p, hsa-miR-137-3p, hsa-miR-148b-3p, hsa-miR-154-3p, hsa-miR-15a-5p, hsa-miR-15b-5p, hsa-miR-16-2-3p, hsa-miR-16-5p, hsa-miR-195-3p, hsa-miR-195-5p, hsa-miR-19a-3p, hsa-miR-19b-3p, hsa-miR-26a-5p, hsa-miR-26b-5p, hsa-miR-297, hsa-miR-299-3p, hsa-miR-29b-3p, hsa-miR-301a-3p, hsa-miR-301b-3p,
hsa-miR-30a-5p, hsa-miR-30e-5p, hsa-miR-3149, hsa-miR-3190-3p, hsa-miR-33a-5p, hsa-miR-3613-5p, hsa-miR-3666, hsa-miR-3690, hsa-miR-424-5p, hsa-miR-4295, hsa-miR-4491, hsa-miR-451b, hsa-miR-454-3p, hsa-miR-4638-3p, hsa-miR-4657, hsa-miR-4698, hsa-miR-4781-3p, hsa-miR-487a-3p, hsa-miR-497-5p, hsa-miR-519a-3p, hsa-miR-519b-3p, hsa-miR-519c-3p, hsa-miR-520d-5p, hsa-miR-524-5p, hsa-miR-548e-5p,
hsa-miR-561-3p, hsa-miR-567, hsa-miR-582-5p, hsa-miR-607, hsa-miR-652-3p, hsa-miR-675-3p, hsa-miR-6833-5p, hsa-miR-6838-5p, hsa-miR-8063, hsa-miR-9-5p
